Bud
Homo sapiens, Enrichr library Jensen TISSUES

Set type: genes or proteins expressed in a tissue or cell type
Resource: http://tissues.jensenlab.org/

Genes (103):
HOXD10 TP53RK KIAA0586 MSX1 NIM1K WNT5A FGF8 SIX1 EXOC4 SEPTIN7 PTF1A SHOX WNT2B FGF10 ZP2 MET FGF4 LMX1B CDC42 MOB2 TBX5 EXOC5 GOLPH3 TGFB1 RUNX2
TBX4 FMN1 PITX2 BMP7 TSG101 HOXA11 CDC14A EVX2 LBX1 TBX18 HOXA13 CTNNB1 PTCH1 EXOC3 WNT6 TBX3 FGF3 PAX9 SHH CDH2 CDC34 HOXD11 RAP2B ARFGAP1 FGFR1
HNF4A NOTCH1 ARF1 DACT2 RAB44 FGF7 PAX1 MYOD1 EXOC1 GREM1 PAX3 FGFR2 NOG FGF9 HOXD9 CDH1 SIX4 AXIN2 CYP26A1 BMP4 CHRD LMX1A GLI1 SEC13 ALDH1A2
HOXD13 HOXD12 SOX9 SEC16A PYDC1 COL2A1 RAB40AL RCBTB1 WNT7A TNC TBX2 CDH17 RAB1A EXOC6 BMP2 FGF13 PUM3 BUD13 FGF2 WNT3A ARF3 MSX2 OSR2 PITX1 GDF11
STARD13 LEF1 PEX3
